GO0060271 cilium morphogenesis
Mus musculus, miEAA, miRWalk GO mature

microRNAs (14):
- mmu-miR-181a-5p
- mmu-miR-9-5p
- mmu-miR-223-3p
- mmu-miR-297a-5p
- mmu-miR-136-5p
- mmu-miR-324-3p
- mmu-miR-26a-5p
- mmu-miR-149-5p
- mmu-miR-301b-3p
- mmu-miR-15a-5p
- mmu-miR-362-5p
- mmu-miR-7b-5p
- mmu-miR-17-5p
- mmu-miR-34b-5p
